Gene set: periosteum
Species: Homo sapiens
Database: Harmonizome dataset TISSUES Curated Tissue Protein Expression Evidence Scores
Description: The dense fibrous membrane covering the surface of bones except at the joints and serving as an attachment for muscles and tendons. (BRENDA Tissue and Enzyme Source Ontology, BTO_0001022)
Set type: tissue
Association: protein-tissue associations by integrating evidence from manual literature curation
Measurement: association by literature curation

Genes (23):
IL36B MSX2 RUNX2 OMD NAA15 ITGB3 TM4SF19 ATP6V1E1 TCIRG1 ATP6V1C1 ATP2B1 LRP5 XRCC6 CCL28 CUEDC2 ACP5 ITGA11 CTSK DLX5 ITGA7 DBN1 XRCC5 ATP6V0D1
